Organism: Homo sapiens
Source: Rat Genome Database disease ontology annotations
Evidence codes: IAGP association of genotype and phenotype

Genes annotated directly (1):
- POT1 (protection of telomeres 1): IAGP from ClinVar; IAGP from OMIM; IAGP from ClinVar PMID:17576681; 1 more

Disease: Pulmonary Fibrosis and/or Bone Marrow Failure Syndrome, Telomere-Related, 8
An autosomal dominant disorder characterized by the onset of progressive pulmonary fibrosis in adulthood. Caused by heterozygous mutation in the POT1 gene on chromosome 7q31.
Identifier: DOID:9005799
Synonyms: PFBMFT8
Parent terms: is a Pulmonary Fibrosis and/or Bone Marrow Failure Syndrome, Telomere-Related
